Organism: Rattus norvegicus
Source: SMPDB, Enrichment Map gene sets
Note: members projected from human orthologs

Genes (21):
Gamt, Sars1, Gnmt, Sds, Dmgdh, Cth, Shmt2, Sardh, Agxt, Srr, Maoa, Phgdh, Psat1, Aldh2, Gars1, Shmt1, Gcat, Gatm, Psph, Amt, Dld

Pathway: Hyperglycinemia, Non-Ketotic
Identifier: SMP0000485
